Organism: Homo sapiens
Source: Harmonizome dataset DISEASES Text-mining Gene-Disease Association Evidence Scores
Set type: disease
Association: gene-disease associations from automated text-mining of biomedical literature
Measurement: association by text-mining

Genes (35):
- IMPACT (impact RWD domain protein)
- EIF4G2 (eukaryotic translation initiation factor 4 gamma 2)
- SMTNL1 (smoothelin like 1)
- HTR1A (5-hydroxytryptamine receptor 1A)
- CA14 (carbonic anhydrase 14)
- GAD2 (glutamate decarboxylase 2)
- LORICRIN (loricrin cornified envelope precursor protein)
- WIPF2 (WAS/WASL interacting protein family member 2)
- FOSB (FosB proto-oncogene, AP-1 transcription factor subunit)
- IL1R1 (interleukin 1 receptor type 1)
- PRSS21 (serine protease 21)
- MGAT5 (alpha-1,6-mannosylglycoprotein 6-beta-N-acetylglucosaminyltransferase)
- GRM1 (glutamate metabotropic receptor 1)
- HAND2 (heart and neural crest derivatives expressed 2)
- ACHE (acetylcholinesterase (Yt blood group))
- PNMA2 (PNMA family member 2)
- PGRMC1 (progesterone receptor membrane component 1)
- GRM5 (glutamate metabotropic receptor 5)
- LARS1 (leucyl-tRNA synthetase 1)
- PPP1R12A (protein phosphatase 1 regulatory subunit 12A)
- CYP2C19 (cytochrome P450 family 2 subfamily C member 19)
- APOE (apolipoprotein E)
- S100B (S100 calcium binding protein B)
- PCLAF (PCNA clamp associated factor)
- PDYN (prodynorphin)
- MGP (matrix Gla protein)
- OPRM1 (opioid receptor mu 1)
- F9 (coagulation factor IX)
- CARD17P (caspase recruitment domain family member 17, pseudogene)
- PPIG (peptidylprolyl isomerase G)
- CALM3 (calmodulin 3)
- CALM2 (calmodulin 2)
- CALM1 (calmodulin 1)
- CREB1 (cAMP responsive element binding protein 1)
- POMC (proopiomelanocortin)

Gene set: anterograde amnesia
An amnestic disorder that involves the impaired or lost ability to memorize new things. (Human Disease Ontology, DOID_5340)
